Organism: Homo sapiens
Source: miEAA, GO Annotations indirect mature

microRNAs (499):
hsa-miR-181b-2-3p hsa-miR-6777-5p hsa-miR-520d-5p hsa-miR-6784-3p hsa-miR-6823-3p hsa-miR-761 hsa-miR-4302 hsa-miR-302c-5p hsa-miR-5685 hsa-miR-548ap-5p hsa-miR-6780a-3p hsa-miR-7113-3p hsa-miR-939-5p hsa-miR-5002-5p hsa-miR-548am-5p hsa-miR-6803-5p hsa-miR-25-5p hsa-miR-6132 hsa-miR-30e-5p hsa-miR-6826-3p hsa-miR-6125 hsa-miR-185-5p hsa-miR-4314 hsa-miR-3175 hsa-miR-4785
hsa-miR-4310 hsa-miR-570-3p hsa-miR-6758-5p hsa-miR-4714-5p hsa-miR-658 hsa-miR-6764-5p hsa-miR-877-5p hsa-miR-3649 hsa-miR-6763-5p hsa-miR-424-5p hsa-miR-3925-5p hsa-let-7f-5p hsa-miR-615-3p hsa-miR-4328 hsa-miR-4644 hsa-miR-3662 hsa-miR-6878-5p hsa-miR-6783-3p hsa-miR-548w hsa-miR-548bb-5p hsa-miR-6849-3p hsa-miR-8089 hsa-miR-33b-5p hsa-miR-4420 hsa-miR-548d-3p
hsa-let-7c-5p hsa-miR-23b-3p hsa-miR-3201 hsa-miR-802 hsa-miR-6756-3p hsa-miR-3689b-5p hsa-miR-3127-3p hsa-miR-6817-5p hsa-miR-130b-5p hsa-miR-1275 hsa-miR-4722-5p hsa-miR-4716-5p hsa-miR-6731-5p hsa-miR-4728-5p hsa-miR-155-5p hsa-let-7d-5p hsa-miR-1285-3p hsa-miR-939-3p hsa-miR-6793-5p hsa-miR-3664-5p hsa-miR-6774-5p hsa-miR-4766-3p hsa-miR-6873-5p hsa-miR-148b-3p hsa-miR-8064
hsa-miR-6859-5p hsa-miR-429 hsa-miR-548as-5p hsa-miR-548an hsa-miR-4699-3p hsa-miR-548av-5p hsa-miR-4690-3p hsa-miR-4522 hsa-miR-548aq-5p hsa-miR-195-5p hsa-miR-3912-5p hsa-miR-548k hsa-miR-32-3p hsa-miR-944 hsa-miR-3689e hsa-miR-6077 hsa-miR-6750-5p hsa-miR-2355-3p hsa-miR-4263 hsa-miR-6086 hsa-miR-183-5p hsa-miR-5692a hsa-miR-8063 hsa-miR-6819-3p hsa-miR-548i
hsa-miR-1537-5p hsa-miR-3611 hsa-miR-15a-5p hsa-miR-7162-3p hsa-let-7g-5p hsa-miR-4682 hsa-let-7e-5p hsa-miR-3680-3p hsa-miR-4308 hsa-miR-504-5p hsa-miR-590-5p hsa-miR-181b-3p hsa-miR-3150b-3p hsa-miR-5008-3p hsa-miR-4703-5p hsa-miR-497-5p hsa-miR-200a-3p hsa-miR-8085 hsa-miR-329-3p hsa-miR-3133 hsa-miR-4521 hsa-miR-215-5p hsa-miR-30d-5p hsa-miR-6795-5p hsa-miR-623
hsa-miR-4804-3p hsa-miR-3940-5p hsa-miR-7162-5p hsa-miR-18a-3p hsa-miR-6820-5p hsa-miR-4756-5p hsa-miR-34c-3p hsa-miR-495-5p hsa-miR-4458 hsa-miR-3942-5p hsa-miR-6848-3p hsa-miR-625-5p hsa-miR-3652 hsa-miR-4306 hsa-miR-6833-3p hsa-miR-1255b-5p hsa-miR-30a-5p hsa-miR-5189-5p hsa-miR-3934-5p hsa-miR-203a-3p hsa-miR-6722-3p hsa-miR-466 hsa-miR-3919 hsa-miR-671-5p hsa-miR-103a-3p
hsa-miR-6841-3p hsa-miR-4282 hsa-miR-6499-3p hsa-miR-6822-5p hsa-miR-3189-3p hsa-miR-187-5p hsa-miR-6836-5p hsa-miR-6737-3p hsa-miR-99a-5p hsa-miR-548c-3p hsa-miR-576-5p hsa-miR-6842-3p hsa-miR-4507 hsa-miR-6809-3p hsa-miR-6792-5p hsa-miR-657 hsa-miR-6129 hsa-miR-548v hsa-miR-4646-3p hsa-miR-6751-3p hsa-miR-4700-5p hsa-miR-186-5p hsa-miR-4799-5p hsa-miR-6755-3p hsa-miR-548ar-5p
hsa-miR-4256 hsa-miR-7-2-3p hsa-miR-6074 hsa-miR-6862-3p hsa-miR-559 hsa-miR-7157-5p hsa-miR-4635 hsa-let-7i-5p hsa-miR-6754-5p hsa-miR-4716-3p hsa-miR-222-3p hsa-miR-8084 hsa-miR-548c-5p hsa-miR-3922-3p hsa-miR-16-5p hsa-miR-130a-5p hsa-miR-6895-5p hsa-miR-3916 hsa-miR-1298-3p hsa-miR-548d-5p hsa-miR-5011-3p hsa-miR-4685-5p hsa-miR-6793-3p hsa-miR-200c-3p hsa-miR-211-5p
hsa-miR-7109-5p hsa-miR-520a-3p hsa-miR-510-3p hsa-miR-4303 hsa-miR-4270 hsa-miR-331-5p hsa-miR-605-3p hsa-miR-541-5p hsa-miR-4509 hsa-miR-7111-5p hsa-miR-208a-3p hsa-miR-4667-5p hsa-miR-377-5p hsa-miR-4319 hsa-miR-126-5p hsa-miR-583 hsa-miR-4525 hsa-miR-491-3p hsa-miR-3660 hsa-miR-5187-5p hsa-miR-548ad-5p hsa-miR-4720-3p hsa-miR-34a-5p hsa-miR-6858-3p hsa-miR-6501-5p
hsa-miR-6769b-5p hsa-miR-376a-3p hsa-miR-3197 hsa-miR-548l hsa-miR-382-3p hsa-miR-8054 hsa-miR-6765-5p hsa-miR-4753-3p hsa-miR-6515-3p hsa-miR-4755-5p hsa-miR-8087 hsa-miR-8485 hsa-miR-6754-3p hsa-miR-2114-3p hsa-miR-124-3p hsa-miR-4646-5p hsa-miR-3908 hsa-miR-27a-3p hsa-miR-192-5p hsa-miR-4500 hsa-miR-23a-3p hsa-miR-873-5p hsa-miR-6777-3p hsa-miR-4723-5p hsa-miR-3918
hsa-miR-519e-5p hsa-miR-548au-5p hsa-miR-4668-3p hsa-miR-3616-3p hsa-miR-520a-5p hsa-miR-3690 hsa-miR-548e-5p hsa-miR-3144-5p hsa-miR-6856-5p hsa-miR-3613-3p hsa-miR-5582-5p hsa-miR-6742-3p hsa-miR-493-3p hsa-miR-8081 hsa-miR-208b-3p hsa-miR-548b-5p hsa-miR-3176 hsa-miR-1915-3p hsa-miR-764 hsa-miR-3620-3p hsa-miR-148a-3p hsa-miR-1301-3p hsa-miR-141-3p hsa-miR-3064-3p hsa-miR-548h-5p
hsa-miR-15b-5p hsa-miR-1-3p hsa-miR-5011-5p hsa-miR-4537 hsa-miR-548t-5p hsa-miR-519a-3p hsa-miR-4665-5p hsa-miR-122b-3p hsa-miR-6852-5p hsa-miR-204-3p hsa-miR-30c-5p hsa-miR-875-3p hsa-miR-4719 hsa-miR-6889-3p hsa-miR-516a-3p hsa-miR-8055 hsa-miR-548n hsa-miR-4526 hsa-miR-6835-3p hsa-miR-10b-3p hsa-miR-1911-5p hsa-miR-548az-5p hsa-miR-4446-3p hsa-miR-506-5p hsa-miR-6811-5p
hsa-miR-6509-5p hsa-miR-500a-5p hsa-miR-107 hsa-miR-221-3p hsa-miR-6825-5p hsa-miR-6843-3p hsa-miR-542-5p hsa-miR-330-3p hsa-miR-548y hsa-miR-548h-3p hsa-miR-200b-3p hsa-miR-4675 hsa-miR-578 hsa-miR-6827-5p hsa-miR-4773 hsa-miR-4763-3p hsa-miR-6785-5p hsa-miR-4711-3p hsa-miR-1249-5p hsa-miR-892c-5p hsa-miR-5698 hsa-miR-4279 hsa-miR-33a-5p hsa-miR-6778-3p hsa-miR-4524a-3p
hsa-miR-5193 hsa-miR-6838-5p hsa-miR-195-3p hsa-miR-612 hsa-miR-2115-5p hsa-miR-548bb-3p hsa-miR-6883-5p hsa-miR-1343-3p hsa-miR-4741 hsa-miR-5787 hsa-let-7d-3p hsa-miR-619-5p hsa-miR-505-5p hsa-miR-3187-5p hsa-miR-5587-5p hsa-miR-4261 hsa-miR-548a-5p hsa-miR-548ab hsa-miR-548ak hsa-miR-3619-3p hsa-miR-132-3p hsa-miR-4795-3p hsa-miR-524-5p hsa-miR-3125 hsa-miR-6794-5p
hsa-miR-6730-3p hsa-miR-3921 hsa-miR-7157-3p hsa-miR-6797-5p hsa-miR-4803 hsa-miR-21-5p hsa-miR-3121-3p hsa-miR-27b-3p hsa-miR-23c hsa-miR-2277-3p hsa-miR-202-3p hsa-miR-4784 hsa-miR-4653-5p hsa-miR-4791 hsa-miR-5010-5p hsa-miR-92a-2-5p hsa-miR-3677-5p hsa-miR-513b-5p hsa-miR-4739 hsa-miR-4666a-5p hsa-miR-548ae-5p hsa-miR-125a-3p hsa-miR-548p hsa-miR-548o-5p hsa-miR-3646
hsa-miR-7106-5p hsa-miR-6721-5p hsa-miR-5006-3p hsa-miR-6133 hsa-miR-30b-5p hsa-miR-3150a-3p hsa-miR-6781-5p hsa-miR-4768-5p hsa-miR-362-3p hsa-miR-1343-5p hsa-miR-4430 hsa-miR-6837-3p hsa-miR-223-5p hsa-miR-95-5p hsa-miR-149-3p hsa-miR-1193 hsa-miR-627-5p hsa-miR-145-3p hsa-miR-6506-5p hsa-miR-31-3p hsa-miR-4495 hsa-miR-6860 hsa-miR-152-3p hsa-miR-1909-3p hsa-miR-3910
hsa-miR-1183 hsa-miR-6832-3p hsa-miR-6887-5p hsa-miR-455-3p hsa-miR-6856-3p hsa-miR-1321 hsa-miR-6751-5p hsa-miR-6516-5p hsa-miR-6511a-3p hsa-miR-4698 hsa-miR-4496 hsa-miR-525-5p hsa-miR-3691-3p hsa-miR-4505 hsa-let-7a-5p hsa-miR-635 hsa-miR-499a-5p hsa-miR-1229-3p hsa-miR-6124 hsa-miR-4744 hsa-miR-602 hsa-miR-1255a hsa-miR-192-3p hsa-miR-4510 hsa-miR-6870-5p
hsa-miR-4736 hsa-miR-3192-5p hsa-miR-937-5p hsa-miR-1236-3p hsa-miR-4715-3p hsa-miR-6165 hsa-miR-548ac hsa-miR-3689a-5p hsa-miR-6511b-5p hsa-miR-6791-5p hsa-miR-6877-3p hsa-miR-4432 hsa-miR-4769-3p hsa-miR-5688 hsa-miR-3194-5p hsa-miR-16-2-3p hsa-miR-3619-5p hsa-miR-654-5p hsa-miR-4292 hsa-miR-548z hsa-miR-519c-3p hsa-miR-4776-5p hsa-miR-6734-3p hsa-miR-6889-5p hsa-miR-98-5p
hsa-miR-6511b-3p hsa-miR-646 hsa-miR-412-3p hsa-miR-6127 hsa-miR-652-3p hsa-miR-3120-3p hsa-miR-138-5p hsa-miR-184 hsa-miR-374b-3p hsa-miR-6757-3p hsa-miR-214-3p hsa-miR-6804-5p hsa-miR-6719-3p hsa-miR-541-3p hsa-miR-516b-3p hsa-miR-6847-3p hsa-miR-1286 hsa-miR-548q hsa-miR-548ay-5p hsa-miR-92a-1-5p hsa-miR-1199-5p hsa-miR-6837-5p hsa-miR-21-3p hsa-miR-7854-3p hsa-miR-765
hsa-miR-519b-3p hsa-miR-1207-5p hsa-miR-7-1-3p hsa-miR-495-3p hsa-miR-515-5p hsa-miR-6798-5p hsa-miR-593-5p hsa-miR-335-5p hsa-miR-4643 hsa-miR-3689f hsa-miR-3688-5p hsa-miR-92b-5p hsa-miR-548j-5p hsa-miR-4441 hsa-miR-1252-3p hsa-miR-513a-5p hsa-miR-6130 hsa-miR-3180-5p hsa-let-7b-5p hsa-miR-6769a-5p hsa-miR-4727-5p hsa-miR-4252 hsa-miR-5094 hsa-miR-204-5p

microRNA set: ncRNA-mediated post-transcriptional gene silencing (GO:0035194)
